GO term: glutamate secretion
Species: Mus musculus
Database: Gene Ontology annotations
Description: The controlled release of glutamate by a cell. The glutamate is the most abundant excitatory neurotransmitter in the nervous system.
Identifier: GO:0014047
Parent terms: is a dicarboxylic acid transport; is a acidic amino acid transport; is a secretion by cell; is a nitrogen compound transport
Child terms with annotated genes: glutamate secretion, neurotransmission (4)
Aspect: biological process
Evidence codes: IDA direct assay; IEA electronic annotation; IGI genetic interaction; IMP mutant phenotype; IPI physical interaction; ISO sequence orthology

Genes annotated directly (12):
- Apba1 (amyloid beta precursor protein binding family A member 1): acts upstream of or within, IGI with Apba2 (occurs in pyramidal neuron) PMID:17167098
- Bdnf (brain derived neurotrophic factor): acts upstream of or within, IPI with Ntrk2 PMID:16819522
- Best1 (bestrophin 1): involved in, IDA PMID:23021213
- Gipc1 (GIPC PDZ domain containing family, member 1): acts upstream of or within, IMP PMID:16819522
- Gja1 (gap junction protein, alpha 1): involved in, IMP (part of cellular response to amyloid-beta; occurs in astrocyte) PMID:26200696
- Grm2 (glutamate receptor, metabotropic 2): involved in, ISO; IEA
- Kcnk1 (potassium channel, subfamily K, member 1): involved in, IDA PMID:24496152
- Kcnk2 (potassium channel, subfamily K, member 2): involved in, IDA PMID:23021213; IDA PMID:24496152; ISO
- Myo6 (myosin VI): acts upstream of or within, IMP PMID:16819522
- Ntrk2 (neurotrophic tyrosine kinase, receptor, type 2): acts upstream of or within, IPI with Bdnf PMID:16819522
- Pianp (PILR alpha associated neural protein): acts upstream of or within, IMP PMID:31511635
- Trpv1 (transient receptor potential cation channel, subfamily V, member 1): involved in, ISO

Further genes annotated to more specific terms (4):
Abcc8, Kcnj8, Pak1, Nf1
